Gene set: BB65-RCC
Species: Homo sapiens
Database: Harmonizome dataset GDSC Cell Line Gene Expression Profiles
Set type: cell line
Association: gene-cell line associations by differential expression of gene across cell lines
Measurement: gene expression by microarray

High expression (166):
SLC6A1, RRAD, PFKP, KCNJ15, CD82, LIAS, GPN1, MPC2, STK17A, NTSR2, APOL1, IL15, PDE10A, PTER, SIRPB1, STAMBP, GGTLC1, EHHADH, KCNS1, APOL2, SYT13, ATP5F1C, JCAD, SERPINE1, MMS19,
P4HA1, TGFA, FUCA1, ZCCHC4, MPZL1, TGFB2, EIF5A2, MAN2B2, HMOX1, PDZK1IP1, GAL3ST1, FSTL3, FHL2, FBXL5, P2RX4, DPP4, TM4SF4, FPR1, EDIL3, ZNF702P, GUCY1B1, NDST1, HSPB8, ZNF277, ANKLE2,
HAVCR1, ITGB1, RPS27L, ERAP1, PDZK1, ATP13A3, PIGB, ANKRD1, CRYZ, HOXA4, UQCR10, GLS, PROCR, ANXA4, SST, TGFBRAP1, UBA6, NCOA4, GALNT14, NR1H4, ZNF83, UGT2B28, COMMD8, LDHA, PREX2,
GGT1, DGCR11, ETV7, PLCB4, CCL2, GLRX, BTN3A2, RASSF4, NDUFS4, TMEM132A, SDHB, KCTD3, CTSD, HCFC1R1, HSPA12A, ECM1, RALB, MRAS, RNASET2, CRYAB, SLIT3, BICC1, SLC2A2, CA12, RBKS,
PTPN14, CFAP70, UFC1, FLG, FGB, UXS1, SLC25A23, DCAF6, HSPB1, SLC3A1, PELO, MAS1, PFDN1, TOM1L1, CDKL1, PECR, YIPF5, RASSF8, KCNJ16, EXOC6B, CDKL2, DNASE2, PSORS1C1, SMTN, ATP10D,
P3H2, PSPN, CD2AP, PLOD2, STK16, LEPR, PSG3, CNN3, TPM1, ENPEP, LOC51145, DAPK3, PSG4, LMAN1, CIB1, COPS2, TLR3, FRMD1, FTH1, HNF1B, BBS4, DDB2, BHLHE41, TMEM109, TNFSF10,
PARP3, CRYM, PLEKHA2, GRB14, STARD8, KDELR3, ABLIM3, DEFB1, MAP3K2, ACADS, TGFBR1, KCNK3, APH1B, CRYZL1, PRKAG2, MLF1

Low expression (266):
RBM4, PABPN1, USP4, ARPC5L, METTL3, CENPT, PAPOLA, GAPVD1, AREL1, PTGES2, U2AF2, TIMELESS, ENTR1, CHORDC1, EXOC3, TAF2, UBR5, AHSA1, TAF1C, ZNF551, RAD21, ENDOG, SZT2, ANGEL1, PRRC2B,
PTBP1, PUF60, GIT1, SET, KAT2A, FASN, OGT, MTDH, RBM5, NEMF, DPF2, RNF40, ATP6V0A2, INTS8, MAX, SF1, BRD3, ADCY2, GLRX5, RUVBL1, MCM3AP-AS1, SUPT16H, HNRNPR, CDH10, MTA1,
TARDBP, BICD2, EIF4G3, ZNF189, KCNJ5, PPP6C, STAG1, MAML1, INPP4A, SFPQ, PKD1, PITPNA, MTMR1, RABGAP1, SCRIB, RBM25, FUBP3, CDC42SE2, NCKIPSD, MAPRE1, EXOSC2, EBAG9, RBM14, WWOX, HSP90AA1,
RRS1, CNKSR1, SATB1, TSEN2, SMC1A, REXO4, SUMO3, CIAPIN1, SNX15, YY1, RBM12B, MYCBP2, DICER1, PBRM1, KLC2, FOXK2, RAF1, REEP1, EPM2A, TNK2, TIMM8B, ZDHHC3, TOPBP1, XRCC3, MDN1,
PHF2, APBA3, ASXL2, PSME3, IFRD2, TOP1, HNRNPM, TMF1, DKC1, CEP295, SNAPC4, SNRNP70, HINFP, POLE, EWSR1, SCAP, SLTM, DAZAP1, MBD3, LARS2, MAK, HMGB3P1, NFATC2IP, TAF4, LSS,
GAL3ST4, MACROD1, NSMCE2, RAD9A, CCDC69, HNRNPU, BAHD1, SGSM2, KHSRP, SYMPK, UBP1, KTN1, FRAT1, SEC16A, TBC1D5, PILRB, GTPBP6, NFRKB, MUC13, SF3B2, SSRP1, LRFN4, BANF1, TBC1D13, ILKAP,
TRRAP, ANAPC2, ARIH2, ZER1, LATS1, PCSK7, C2CD2L, SRRT, H2AC13, ATXN3, CDK12, BRD1, YWHAE, ZNF202, BAIAP3, RAD54L2, PRRC2A, NYNRIN, SPEN, FOXO3, PRKDC, RYBP, TECPR2, RECQL4, PRDM10,
LOC257152, GATA3, ADD3, PREP, ALG8, NUP188, HNRNPK, SLC39A4, USP48, NCOA2, IL11RA, OSR2, PABPC3, PHF20L1, PPFIA1, NUP43, PABPC1, DHX34, IGHMBP2, ADARB1, PHF3, TIMM10, MEN1, PTCRA, ST18,
ATF6B, PCNT, HNRNPAB, ATP10B, MAK16, BST1, ARG2, ISCA1, KPTN, KCNJ13, AGO2, ANP32B, IRF2BP1, MAGEB3, NCOR1, WDR6, ZNF562, WDTC1, DNMT1, NELFB, BANP, KAT6A, MICU2, SMARCC1, SPOCK2,
SATL1, ATP2A2, KMT5B, MAZ, FAR2, TTLL5, SPCS2, MGA, PARG, MIS12, ASPSCR1, STARD7, AUP1, SSX3, CDC25B, YTHDF3, PTDSS1, H1-0, SLC29A2, KDM2A, MAGI2, TMLHE, MRPL48, DPF3, FBXO34,
NAT10, CUL4A, ADCY10, PSMC6, ARHGEF7, TRAIP, GPD1L, ARID1A, ZNF440, RAB1B, PLA2G12A, RGS7, HMGN2, NOVA2, UBE2G2, HEATR3
